DIFFERENTIATION INDUCER
Homo sapiens, DGIdb

Targets (11):
- ADA (adenosine deaminase): NCI
- CD34 (CD34 molecule): NCI
- CD5 (CD5 molecule): NCI
- HSPB1 (heat shock protein family B (small) member 1): NCI
- HSPB2 (heat shock protein family B (small) member 2): NCI
- MUC16 (mucin 16, cell surface associated): NCI
- NRG1 (neuregulin 1): NCI
- PLAU (plasminogen activator, urokinase): NCI
- PTHLH (parathyroid hormone like hormone): NCI
- RARA (retinoic acid receptor alpha): NCI
- XIAP (X-linked inhibitor of apoptosis): NCI
